# ITP diphosphatase activity

Organism: Schizosaccharomyces pombe
Source: Gene Ontology annotations
Aspect: molecular function
Evidence codes: IBA biological aspect of ancestor; IEA electronic annotation

Catalysis of the reaction: ITP + H2O = IMP + H+ + diphosphate.

Genes annotated directly (1):
- ham1 (nucleoside triphosphatase Ham1): enables, IEA; IBA

Identifier: GO:0036220
Synonyms: inosine-5'-triphosphate pyrophosphohydrolase activity; ITP pyrophosphatase activity
Parent terms: is a nucleoside triphosphate diphosphatase activity
